Organism: Gallus gallus
Source: Gene Ontology annotations
Aspect: molecular function
Evidence codes: IDA direct assay; IPI physical interaction

Genes annotated directly (5):
- HSPA2 (heat shock protein family A (Hsp70) member 2): enables, IPI with PGR (occurs in oviduct; occurs in cytosol; occurs in oviduct; occurs in nucleus; happens during cellular response to progesterone stimulus) PMID:2779568; IPI with PGR PMID:8114727
- ATP5I (ATP synthase, H+ transporting, mitochondrial Fo complex subunit E): enables, IDA PMID:2021645
- PPID (peptidylprolyl isomerase D): enables, IPI with PGR PMID:7476967
- HSP90AA1 (heat shock protein 90 alpha family class A member 1): enables, IPI with PGR (occurs in oviduct; occurs in cytosol) PMID:2779568; IPI with PGR PMID:8114727
- PTGES3 (prostaglandin E synthase 3): enables, IPI with PGR PMID:8114727

GO term: nuclear progesterone receptor binding
Binding to a nuclear progesterone receptor.
Identifier: GO:0033142
Parent terms: is a nuclear receptor binding
